Gene list: Akinesia
Species: Homo sapiens
Database: Enrichr library GeDiPNet 2023
Set type: genes associated with a disease
Resource: http://gedipnet.bicnirrh.res.in/

Genes (27):
CHRND, GBA1, DNAJC13, PODXL, ATP13A2, SYNJ1, VPS35, FGF14, EIF4G1, CHRNG, NUP88, SNCA, VPS13C, TMEM240, RAPSN, MUSK, PANK2, FLVCR2, DOK7, MYOD1, CHRNA1, CNTN1, MAPT, LRRK2, ERBB3,
GIGYF2, DNAJC6
